GO term: negative regulation of cell cycle process
Species: Homo sapiens
Database: Gene Ontology annotations
Description: Any process that decreases the rate, frequency or extent of a cellular process that is involved in the progression of biochemical and morphological phases and events that occur in a cell during successive cell replication or nuclear replication events.
Identifier: GO:0010948
Parent terms: is a regulation of cell cycle process; is a negative regulation of cell cycle
Regulates: negatively regulates cell cycle process
Child terms with annotated genes: negative regulation of telomere maintenance via semi-conservative replication (2); negative regulation of cytokinesis (6); negative regulation of DNA endoreduplication (1); negative regulation of meiotic nuclear division (8); negative regulation of mitotic nuclear division (38); negative regulation of sister chromatid cohesion (6); negative regulation of mitotic centrosome separation (1); negative regulation of centrosome cycle (11); negative regulation of chromosome segregation (35); negative regulation of G0 to G1 transition (7); negative regulation of mitotic spindle assembly checkpoint signaling (5); negative regulation of cell cycle phase transition (228); negative regulation of nuclear cell cycle DNA replication (2); negative regulation of centriole-centriole cohesion (1); negative regulation of G1 to G0 transition (1); negative regulation of centriole elongation (2); negative regulation of mitotic DNA damage checkpoint (1); negative regulation of mitotic chromosome condensation (2)
Aspect: biological process
Evidence codes: IEA electronic annotation; IMP mutant phenotype

Genes annotated directly (3):
- FBXO43 (F-box protein 43): involved in, IMP PMID:34052850; IEA
- FBXO5 (F-box protein 5): involved in, IEA
- GPER1 (G protein-coupled estrogen receptor 1): involved in, IMP PMID:23840305

Further genes annotated to more specific terms (272):
ABRAXAS1, ACVR1, APBB1, APBB2, APC, ATF2, ATF5, ATM, ATR, ATRIP, ATRX, AURKB, AVEN, BABAM1, BABAM2, BARD1, BAZ1B, BCL6, BIRC5, BLM, BMP4, BMP7, BRCA1, BRCC3, BRD7,
BRIP1, BRSK1, BUB1, BUB1B, BUB3, CACNB4, CCL2, CCND1, CCNF, CDC14B, CDC20, CDC45, CDC5L, CDC6, CDC7, CDC73, CDK1, CDK2, CDK2AP2, CDK5RAP2, CDK5RAP3, CDKN1A, CDKN1B, CDKN1C, CDKN2B,
CDKN2D, CDT1, CENATAC, CENPF, CEP63, CHEK1, CHEK2, CHFR, CHMP2A, CHMP4C, CLOCK, CLSPN, CRLF3, DAB2IP, DACT1, DBF4, DCUN1D3, DGKZ, DLG1, DMRT1, DNA2, DONSON, DOT1L, DTL, DTX3L,
DUX4, E2F1, E2F7, E2F8, EIF2AK4, EME1, EME2, ERCC6, ESPL1, ETAA1, FAM107A, FANCD2, FBXO31, FBXO6, FHL1, FOXN3, FOXO4, FZR1, GFI1B, GMNN, GNB1L, GPNMB, GPR132, GPR15LG, GTPBP4,
H2AX, HASPIN, HEXIM2, HINFP, HLA-G, HORMAD1, HORMAD2, HUS1, HUS1B, IER3, IK, INHBA, INIP, INTS3, INTS7, JADE1, KANK2, KAT2A, KAT2B, KIF25, KLF4, KLHL22, KNTC1, LYN, MACROH2A1,
MAD1L1, MAD2L1, MAD2L1BP, MAD2L2, MAP3K20, MBTPS1, MDC1, MIIP, MIR10A, MIR133A1, MIR133B, MIR137, MIR15A, MIR15B, MIR16-1, MIR193A, MIR195, MIR19B1, MIR26A1, MIR29A, MIR29B1, MIR29C, MIR30C2, MIR362, MIR424,
MIR451A, MIR503, MIR638, MIR873, MIR892B, MOS, MRE11, MRNIP, MUC1, MUS81, MYO16, NAA10, NABP1, NABP2, NAE1, NANOS2, NBN, NDC80, NEK11, NEK2, NME6, NOP53, NPM1, NUF2, PABIR1,
PARP9, PDIK1L, PINX1, PKD2, PKMYT1, PLK1, PLK3, POC5, PPP1R10, PRAP1, PRKDC, PRMT2, PRPF19, PTEN, RAD1, RAD17, RAD21, RAD50, RAD9A, RAD9B, RB1, RBBP8, RBL1, RBL2, RBM14,
RFC2, RFC3, RFC4, RFC5, RFPL1, RFWD3, RGCC, RHNO1, RINT1, RPA2, RPA4, RPS27L, SAXO6, SDE2, SETMAR, SIRT1, SKA1, SKA3, SLFN11, SMARCA5, SOX2, SPC24, SPC25, SPDL1, STK35,
STK38, SUSD2, TAOK1, TAOK2, TAOK3, TERF1, TERF2, TEX14, TFDP3, TICRR, TIMELESS, TIPIN, TIPRL, TMEM67, TMSB4X, TNKS, TOM1L1, TOM1L2, TOPBP1, TP53, TP53BP1, TPR, TRIAP1, TRIM37, TRIM39,
TRIP13, TRIR, TSNAX, TTK, UFL1, UIMC1, USP28, USP44, VPS4A, WAC, WAPL, WEE1, ZC3H12D, ZFP36L1, ZFP36L2, ZFYVE19, ZNF207, ZNF655, ZNF830, ZW10, ZWILCH, ZWINT
